Kinase: HIPK4 (homeodomain interacting protein kinase 4)
Species: Homo sapiens
Database: KEA3, The Kinase Library library
Content: substrates predicted from peptide-array kinase motifs

Predicted substrates (650):
PBRM1, TJP1, GPSM3, MYO16, FMNL1, LYL1, UBAC1, CREBZF, RNF10, PTPN23, PPP6R3, ZNF777, ADCK5, NR4A3, MTX1, WHRN, JADE2, PARP3, ADAM19, RNPS1, KAT6A, FBXO46, CDKL5, MTSS2, MYPN,
PLEKHG3, EFHC2, COL4A2, SOX5, HLX, SH3D19, SYNE1, GPHN, SNTA1, SACK1B, USB1, HNRNPU, PHLPP1, NOTO, PLEKHG2, MNX1, MAP1S, SLBP, ADCY6, ARID1B, SMTNL2, SPECC1L, NCOR2, SYDE1, DTX1,
NIBAN2, AKT1S1, BCL2L12, XIRP2, SYN1, BRPF3, KPNA1, PLEKHN1, CDC42EP1, TGIF1, PIK3AP1, USP36, SON, FMN2, MYOZ2, KLRG2, RENBP, FANCM, RALGAPA1, NPDC1, HNRNPUL2, RIN2, WDR4, BTBD10, ERF,
PLCL2, SPEN, MAVS, INO80B, RASGRP1, TBC1D17, HIVEP2, OTUD5, PPP1R10, TSC1, EP300, KIAA1217, UBAP2L, PKD2, TSC22D4, CEP350, HELZ, FOXO3, CHD4, ZNF142, PKD1, ITPKB, FAM178B, PER1, PARP4,
SLC4A2, CARHSP1, HSF1, RSPH3, DNAAF2, ATXN7L2, SHKBP1, SEMA4C, SPOP, TLK1, LHX2, NISCH, MON1B, DCX, CRACDL, CCDC74B, BCLAF1, TNRC18, TJP2, RLF, NFATC2, SCAF1, ZNF469, TTC9, SYNPO2,
OBSCN, MYLK2, MSX1, RPUSD1, TLE2, WAC, CCSAP, FCHO1, TRIM28, CALCOCO1, MSL1, ENOX1, BAG3, CABYR, USP21, TRAF3IP2, SHANK1, TBX21, TIGD5, ZFHX3, PHC1, PTOV1, LSM11, ATG2A, DENND2A,
POLR1G, CHST14, CCNF, NHSL1, PHF20, DEAF1, PLAGL2, HEXIM2, MAP3K12, RAPH1, UBA6, ZMYM3, AGGF1, ATG2B, CCDC86, MYO15B, TRA2A, HUWE1, ZBTB21, WIPF1, PRR36, RAD9A, SHANK2, IRAK1, WIZ,
NLGN2, SMC4, TNK2, KBTBD11, IRF2BP1, KMT2B, CARD14, RELB, PPP1R1A, ABLIM3, TPRN, CENPA, SPINDOC, ARHGAP35, DUSP28, ICE1, PRRT3, CDHR5, KIFC2, MAST1, RNASEH2A, LYSMD2, DGKQ, KMT2C, SRSF2,
STK32C, RBM17, TRIM2, SRCAP, BAIAP3, PPP1R35, ATXN1, TMEM209, GIGYF1, KSR1, GNAS, SMARCC1, KIF1C, TNS4, ADRB1, TROAP, NFATC4, SCRIB, RGL3, GSE1, TMEM131, MRTFB, CBL, MICALL2, MCRS1,
SHROOM2, PELI1, DNM1, TGM1, COL14A1, SETD1A, TMIGD2, MAGED2, DCAF5, ZNF609, C2CD3, TCF20, NCF2, MAP7D1, PPM1J, SIK1, PHLDB1, ZNF318, MAP2, GFI1, MSX2, MIER1, METTL14, PAN3, SH3BP1,
GLI2, SPEG, GMIP, ITCH, SOBP, RPS6KA4, CDK13, CEBPA, MAP7, MBD6, COL17A1, RASL11A, CHD7, PIK3R2, MYRF, ZNF579, TTN, SIRT6, CPAP, EZHIP, DCLK2, GLCCI1, RILPL2, SNX11, FAM171A2,
ZC3H13, GTF2I, LBR, EPB41, PRR14, LAT, CEP89, CAMSAP3, SCARF2, FAT4, LATS1, ASH1L, PLEKHH2, MAST4, KDM2B, BET1L, LIMA1, PPP1R1B, AKNA, CADPS, ZNF511, APBA1, NKX2-5, FAM117B, PLEKHA5,
ZZZ3, ITGB4, GPRIN1, FAM53C, TBX18, PKN3, PRKAG2, TMEM94, MTCL1, MYO18B, DOT1L, STAC2, PLEKHO2, LRBA, SYNJ1, TBKBP1, ISL2, FILIP1L, SEMA6B, PML, PPP1R37, TRIP6, FAM110A, KDM6B, KHNYN,
PEG10, VIRMA, CAPN3, CENPI, DRD4, MT-ATP8, REM2, SELENON, NOCT, BCOR, SRCIN1, WDR62, FHDC1, BRF2, APC, TBC1D10B, TFPT, ZC3H3, TRIM3, DOCK5, GIPC1, MIIP, CCDC74A, LCP2, GIGYF2,
RFLNB, TAF6, PRRC2A, CRYBG3, CEP170B, SRRM1, TUFT1, PRDM2, RARA, PTDSS2, MOSPD3, FAM117A, CNOT12, INCENP, MLPH, KANK3, ADD1, BAHD1, NCOR1, ARHGAP17, RPP25, CRKL, SUDS3, TASOR2, FBRS,
SALL3, CNTLN, DERPC, MICAL3, EPS8, AXIN1, SAC3D1, ACBD3, FGD2, MYCBP2, KIF4A, PLEKHA4, BTBD1, TGFB1I1, FANCE, TENM4, ZNF444, SYNM, PLEKHG5, MSANTD2, MTMR4, ADD2, HMGB1, MAFA, MED12,
ABLIM1, SMARCC2, POM121, MTCL2, CHAMP1, PELP1, RBM15, SHANK3, CBARP, PPP1R13L, HEYL, HIC1, CPEB4, YBX2, SCAP, SPTBN1, TRA2B, KDF1, MORC2, DIDO1, ANKRD17, MAP2K1, USP28, PCNX3, HERC2,
SRRM2, VPS13D, BHLHE40, BCL11A, MAST2, TRPC6, CYS1, GAS2L1, ZFP36, STIL, ASPSCR1, CTAG2, DAB2IP, CCDC61, SNTB2, RASIP1, TANC2, PPP2R3A, PHRF1, FANCG, ARHGEF18, SNAI1, ERMP1, BCL2L11, TNRC6A,
SNW1, HR, EPS8L3, MLLT6, ATP2B1, MMACHC, MISP3, ASCL2, RELL1, ZNF408, HNRNPUL1, ZNF219, MED9, AMPH, ZC3H18, KCTD2, CASS4, ZFPM1, IRS2, ZBTB4, TP53BP2, CREB3L2, CEP192, KANSL3, BIRC6,
CREBBP, CASKIN1, TMEM160, CROCC, MACF1, CIC, NCKAP5L, ANKRD11, YTHDC1, PROB1, PRRT4, NCOA3, MCRIP2, ANKRD34A, IRF2BPL, SCAF11, NSMCE4A, KIF26A, PCF11, CTNND2, DCHS1, INPP5E, NACA, GSS, AJM1,
PHACTR4, ATN1, HABP4, LRFN4, MAP7D3, ULK1, MEF2C, NHSL3, EMSY, TAF3, YRDC, RAB44, VGF, MGRN1, KATNA1, PHF12, CUL9, ARHGEF11, IRS4, ITPKA, ARHGAP9, CDCA5, HJURP, BAD, COPB2,
FCHO2, CHD8, KIF19, ARL6IP6, RIF1, SIRT2, STRIP1, MAST3, TNRC6B, MAP1A, PPP1R13B, SACK1H, CHERP, RGS3, MPRIP, CRYBG1, ROBO1, ATF2, FAAP100, SOX10, SACK1E, ACSS2, WASF2, MAP3K1, MKI67,
EXO1, RAP1GAP2, AUP1, RASGRP2, ZNF687, EIF4ENIF1, RBM8A, NEURL1B, HCN2, RFLNA, PPME1, KANK2, MICALL1, PALM2AKAP2, CARMIL2, NCF1, PALLD, MPLKIP, FRY, RBM12B, PPP1R18, PLK4, INPPL1, ELF1, NOTCH3,
RERE, TENT4A, BCL3, PACSIN3, BICRA, SOX13, ANAPC2, MYBPC2, DONSON, SYNPO, SASH1, NR1H3, CBLB, MARVELD3, PAK4, RSRC2, PCGF6, DTX3L, PWWP3A, MEF2D, FLNA, ARHGAP27, RABGAP1L, ARID1A, FHOD1,
GATAD2A, UNG, RETREG1, PROSER2, BAIAP2L2, ARRB2, SLC25A3, PDLIM2, SCX, PKP4, SAMD1, DENND2B, ZYX, USP31, SAAL1, SOX18, TASOR, ARHGEF1, RARG, ESYT3, NR1D1, KIF1A, CC2D1A, DLG5, RING1,
TXNRD3, FOXL2, CEP131, BCL7C, HOXD9, SYNPO2L, MIDN, BRD3, ZNF574, AUTS2, OAS3, TNS1, GYS1, IRAK3, ZPR1, RECQL5, DNAJC30, SLX4, UNC45A, SIPA1L3, NAA80, CRACD, MED13, HNRNPL, ENOX2
